# childhood-onset dystonia with optic atrophy and basal ganglia abnormalities

Organism: Rattus norvegicus
Source: Rat Genome Database disease ontology annotations
Evidence codes: ISO sequence orthology

A dystonia that is characterized by characterized by onset of involuntary movements in the first decade of life and that has material basis in homozygous or compound heterozygous mutation in the MECR gene on chromosome 1p35. Optic atrophy develops around the same time or slightly later.

Genes annotated directly (1):
- Mecr (mitochondrial trans-2-enoyl-CoA reductase): ISO from OMIM; ISO from ClinVar PMID:17576681

Identifier: DOID:0081419
Synonyms: DYSTONIA 29, CHILDHOOD-ONSET; DYT29; DYTOABG; MECR-related neurologic disorder; MEPAN syndrome; mitochondrial enoyl CoA reductase protein-associated neurodegeneration
Parent terms: is a autosomal recessive disease; is a dystonia; is a optic atrophy; is a basal ganglia disease
